Organism: Nakaseomyces glabratus CBS 138
Source: Gene Ontology annotations
Aspect: biological process
Evidence codes: IEA electronic annotation

Genes annotated directly (1):
- CAGL0G07579g: acts upstream of or within, IEA

GO term: endocytosis, site selection
The process of selecting and or marking the position where endocytosis will occur.
Identifier: GO:0120207
Parent terms: is a protein localization to cell periphery; part of endocytosis
